Organism: Xenopus laevis
Source: Alliance of Genome Resources disease annotations
Evidence codes: IEA electronic annotation

Associated genes (1):
- nphp4.2.L: implicated via orthology, IEA based on NPHP4 (Hsa)

Disease: nephronophthisis 4
A nephronophthisis that has material basis in mutation in the NPHP4 gene on chromosome 1p36.31.
Identifier: DOID:0111115
Synonyms: juvenile nephronophthisis 4; NPHP4
Parent terms: is a nephronophthisis
